Factor: SON (SON DNA and RNA binding protein) (part 1 of 2)
Species: Homo sapiens
Database: GTRD 20.06
Method: at least one ChIP-seq meta-cluster of the factor in the promoter, -1000 to +100 bp from the transcription start site

Bound genes (4913):
A1BG-AS1, AAAS, AAGAB, AAMDC, AAMP, AANAT, AARS2, AATF, ABAT, ABCA17P, ABCA3, ABCA7, ABCA8, ABCB10, ABCB9, ABCC10, ABCC5, ABCF1, ABCF3, ABHD11, ABHD16A, ABHD17A, ABHD18, ABHD2, ABITRAM,
ABL1, ABLIM3, ABT1, AC000035.1, AC000067.1, AC002310.4, AC002470.1, AC002472.1, AC004471.1, AC004522.3, AC004839.2, AC004895.1, AC005332.1, AC005342.1, AC005586.2, AC005759.1, AC005785.1, AC006974.1, AC007405.2, AC007405.3, AC007637.1, AC007663.3, AC007663.4, AC007787.1, AC007834.1,
AC007881.3, AC007993.2, AC008403.3, AC008667.3, AC008667.4, AC008686.1, AC008735.2, AC008738.1, AC008764.6, AC008897.2, AC009097.4, AC009102.2, AC009126.1, AC009133.4, AC009309.1, AC010198.1, AC010319.3, AC010336.1, AC010504.1, AC010542.4, AC010654.1, AC011445.2, AC011466.1, AC012313.7, AC012358.3,
AC012485.1, AC012615.4, AC012668.2, AC013565.3, AC015802.4, AC018755.1, AC020659.2, AC021549.1, AC022007.1, AC022098.2, AC022098.4, AC022144.1, AC022154.1, AC022400.2, AC024361.3, AC025283.2, AC025287.2, AC025754.1, AC026458.2, AC026803.2, AC027031.2, AC027307.3, AC027644.3, AC044849.1, AC067930.1,
AC068189.1, AC073046.1, AC073263.2, AC073508.3, AC073842.2, AC079305.1, AC079305.3, AC083843.2, AC083880.1, AC087239.1, AC090607.5, AC090826.2, AC091045.1, AC091271.1, AC092944.1, AC093249.2, AC093620.1, AC093904.1, AC098850.2, AC100778.3, AC103724.3, AC104184.1, AC104187.1, AC104564.2, AC104564.4,
AC104664.1, AC105219.2, AC108865.1, AC110769.2, AC112907.3, AC114488.3, AC114956.3, AC121757.1, AC126175.2, AC127002.2, AC133550.3, AC133552.5, AC135782.3, AC138230.1, AC139530.1, AC142472.1, AC145207.2, AC231533.1, AC243571.2, AC243585.2, AC245060.2, AC254629.1, ACAA1, ACACA, ACAD10,
ACAD8, ACAD9, ACADM, ACAP2, ACAT1, ACAT2, ACBD3, ACBD5, ACD, ACKR2, ACLY, ACOT13, ACOX3, ACP5, ACSF2, ACTB, ACTG1P25, ACTL6B, ACTL8, ACTN3, ACTR1B, ACTR2, ACTR3, ACTR3C, ACVR2A,
ACYP2, ADAM15, ADAM17, ADAM18, ADAM9, ADAMTS7, ADAT2, ADCY7, ADCYAP1, ADD1, ADGRG1, ADI1, ADISSP, ADK, ADPRH, ADPRS, ADRA2A, ADSS2, AF111167.1, AF129408.1, AFDN, AFF1, AFG3L2, AFMID, AGAP3,
AGBL3, AGFG2, AGK, AGK-DT, AGO2, AGPAT1, AGPAT2, AGPAT3, AGPAT4, AGPAT5, AGPS, AGPS-DT, AGRN, AGTRAP, AHCTF1, AHCYL1, AHCYL2, AHI1, AHI1-DT, AHSA1, AIF1L, AJUBA, AK2, AK9, AKAP1,
AKAP1-DT, AKAP8, AKAP8L, AKAP9, AKIRIN1, AKR1A1, AKR1D1, AKR7A2, AKT1S1, AL020996.1, AL020997.2, AL021878.2, AL023803.3, AL023881.1, AL031432.3, AL031848.2, AL033528.2, AL034548.1, AL035420.3, AL049612.1, AL080276.2, AL109811.4, AL117379.1, AL118558.3, AL121992.2,
AL136309.4, AL137856.1, AL138762.1, AL138831.2, AL139287.1, AL139424.1, AL158152.2, AL160291.1, AL161785.3, AL353708.3, AL353801.3, AL354892.1, AL354919.2, AL355001.2, AL355490.2, AL356441.1, AL356488.2, AL356859.1, AL357314.1, AL358472.4, AL358613.2, AL359710.1, AL365436.2, AL392046.1, AL445490.1,
AL445685.1, AL451085.1, AL513320.1, AL591845.1, AL592295.4, AL627171.1, AL645608.1, AL645608.8, AL663074.1, AL928921.1, ALAD, ALDH16A1, ALDH1A3-AS1, ALDH1L2, ALDH2, ALDOA, ALDOC, ALG12, ALG3, ALKBH2, ALKBH4, ALKBH6, ALKBH7, ALOX5, AMACR,
AMPD2, AMPD3, AMZ2, AMZ2P1, ANAPC5, ANGEL1, ANK1, ANKFY1, ANKH, ANKRD11, ANKRD12, ANKRD13B, ANKRD13D, ANKRD17, ANKRD17-DT, ANKRD20A11P, ANKRD24, ANKRD27, ANKRD33B, ANKRD36, ANKRD37, ANKRD45, ANKRD46, ANKRD50, ANKRD54,
ANKS1A, ANKS3, ANKZF1, ANO10, ANO3, ANTXR2, ANXA7, AOPEP, AP000547.3, AP000721.2, AP000936.1, AP001062.2, AP001107.3, AP001107.5, AP001267.1, AP001267.2, AP001363.2, AP001412.1, AP001432.1, AP001437.1, AP002433.1, AP002478.2, AP003306.2, AP003900.1, AP004609.3,
AP006287.2, AP2A1, AP2A2, AP2B1, AP2S1, AP3B1, AP3M1, AP3M2, AP3S2, AP4B1, AP4M1, AP5B1, AP5Z1, APBA3, APBB3, APC, APH1B, API5, APIP, APLP1, APOM, APOO, APTX, ARAP1, ARCN1,
AREG, ARF1, ARF3, ARFGAP1, ARFIP1, ARFIP2, ARG2, ARHGAP1, ARHGAP22, ARHGAP26, ARHGAP27, ARHGAP4, ARHGAP40, ARHGAP6, ARHGEF1, ARHGEF10L, ARHGEF2, ARHGEF2-AS2, ARHGEF25, ARHGEF37, ARID1A, ARID1B, ARID3A, ARID5A, ARIH2OS,
ARL2, ARL2BP, ARL3, ARL4A, ARL5B, ARL6, ARL6IP4, ARL8B, ARL8BP1, ARMC10, ARMC2, ARMC6, ARMC9, ARMH1, ARPC1A, ARPC3, ARPC5, ARPC5L, ARRDC2, ART5, ARV1, ARVCF, ASAH2B, ASAP3, ASB16-AS1,
ASB6, ASCC1, ASH1L, ASL, ASNS, ASNSD1, ASS1, ASTN2, ASXL1, ATAD2, ATAD3A, ATAD3B, ATAD3C, ATF2, ATF3, ATF5, ATF7IP2, ATG16L1, ATG4C, ATG4D, ATG5, ATG9A, ATL2, ATL3, ATM,
ATN1, ATOX1, ATP13A2, ATP13A4, ATP1A1, ATP1B1, ATP23, ATP2C1, ATP4A, ATP5F1C, ATP5F1D, ATP5F1E, ATP5IF1, ATP5MC3, ATP5ME, ATP5MF, ATP5MF-PTCD1, ATP5MG, ATP5PF, ATP6V0A4, ATP6V0B, ATP6V0C, ATP6V0D1, ATP6V0D1-DT, ATP6V0E2,
ATP6V0E2-AS1, ATP6V1B2, ATP6V1E2, ATP6V1F, ATP6V1G2, ATP8B1-AS1, ATP8B4, ATPAF2, ATR, ATXN1, ATXN2, ATXN7L1, ATXN7L2, AUNIP, AUP1, AVPI1, AVPR1B, AVPR1B-DT, AXDND1, AZI2, AZIN1, AZIN2, B2M, B3GALNT2, B3GALT9,
B3GAT3, B4GALT3, B4GALT5, B4GALT7, B4GAT1-DT, B9D1, B9D2, BABAM1, BABAM2, BACH2, BAG2, BAG6, BAHCC1, BATF3, BAX, BBLN, BBS1, BBS12, BCAM, BCAN, BCAP29, BCAR1, BCAR3, BCAS4, BCAT1,
BCAT2, BCKDHA, BCKDHB, BCKDK, BCL10, BCL2L13, BCL2L2, BCL3, BCL7B, BCLAF1, BCR, BCRP2, BECN1, BET1L, BHLHE40, BHLHE40-AS1, BICRA, BIN1, BIRC3, BIRC5, BIRC6, BLM, BLOC1S5, BLOC1S5-TXNDC5, BLTP2,
BLVRB, BMF, BMS1P1, BMS1P4, BMS1P4-AGAP5, BNIP3L, BOLA1, BORCS8, BPHL, BRAF, BRAP, BRD3OS, BRIX1, BRK1, BRME1, BRMS1, BRPF1, BRSK2, BSCL2, BSDC1, BSG, BTBD10, BTBD9, BTD, BTN3A1,
BUB1B, BUD13, BUD13-DT, BUD31, BX323046.1, BYSL, C10orf53, C11orf71, C11orf91, C11orf96, C12orf43, C12orf76, C14orf39, C14orf93, C15orf61, C16orf46, C16orf95-DT, C17orf75, C18orf32, C19orf44, C19orf47, C19orf53, C1GALT1, C1GALT1C1, C1orf105,
C1orf159, C1orf167, C1orf174, C1orf74, C1QTNF12, C20orf144, C22orf23, C22orf39, C22orf46P, C2CD2, C2CD3, C2orf92, C3, C3orf18, C3orf70, C4orf33, C4orf36, C4orf46, C5orf24, C6orf120, C6orf136, C6orf89, C7orf25, C8orf33, C8orf48,
C8orf76, C9, C9orf78, CA8, CABCOCO1, CABIN1, CACNA1A, CACNB3, CACUL1, CACYBP, CADM2, CAGE1, CALB1, CALCR, CALR, CALR3, CALU, CAMK2D, CAMK2G, CAMKMT, CAMLG, CAMSAP2, CANX, CAP1, CAPN1,
CAPN1-AS1, CAPN12, CAPRIN2, CAPZA1, CARD19, CARD8, CARNMT1, CARS2, CASKIN2, CASP6, CASP9, CAT, CATSPERD, CATSPERG, CBR3-AS1, CBX1, CBX4, CBX8, CC2D1A, CC2D1B, CCAR2, CCDC116, CCDC12, CCDC126, CCDC127,
CCDC13, CCDC136, CCDC137, CCDC142, CCDC157, CCDC24, CCDC27, CCDC43, CCDC6, CCDC61, CCDC63, CCDC71L, CCDC74BP1, CCDC8, CCDC82, CCDC83, CCDC87, CCDC88A, CCDC9, CCER1, CCHCR1, CCM2, CCN1, CCNB1, CCND3,
CCNE2, CCNG2, CCNL1, CCNYL2, CCP110, CCPG1, CCS, CCT4, CCT6A, CCT6P1, CCT8, CD151, CD164L2, CD2BP2, CD46P1, CD55, CD58, CD72, CD81, CD81-AS1, CD82, CDADC1, CDC14A, CDC20, CDC20-DT,
CDC25C, CDC37, CDC42, CDC42BPA, CDC42SE1, CDC45, CDC6, CDC73, CDCP2, CDH13-AS2, CDH24, CDHR1, CDHR3, CDK10, CDK11A, CDK11B, CDK13, CDK18, CDK19, CDK20, CDK2AP2, CDK3, CDK4, CDK5RAP3, CDK6,
CDK7, CDK9, CDKL3, CDKN2AIP, CDKN2C, CDKN2D, CDNF, CDR2, CDR2-DT, CDS1, CDS2, CDT1, CDYL-AS1, CEACAM7, CELF5, CELF6, CEMP1, CENATAC, CENPC, CENPCP1, CENPF, CENPK, CENPN, CENPO, CENPP,
CENPQ, CENPS, CENPS-CORT, CENPT, CEP126, CEP152, CEP170, CEP20, CEP250, CEP41, CEP43, CEP57L1, CEP70, CEP72, CEP76, CEP83, CEP83-DT, CEP85, CEP95, CERS5, CES2, CFAP119, CFAP144, CFAP20, CFAP206,
CFAP210, CFAP263, CFAP410, CFAP43, CFAP54, CFAP58, CFAP58-DT, CFAP68, CFAP69, CFAP70, CFAP99, CFL1, CFTR, CGB7, CGRRF1, CHCHD1, CHCHD4, CHCT1, CHD1, CHD2, CHD4, CHD5, CHD6, CHERP, CHFR,
CHGB, CHIT1, CHKA, CHLSN, CHMP2A, CHMP4C, CHP1, CHPF, CHPF2, CHRAC1, CHRD, CHRM1-AS1, CHST11, CHST12, CHSY3, CIAO1, CIAO2B, CIAPIN1, CIB1, CIB2, CIC, CIDECP1, CIMIP6, CIP2A, CIPC,
CIRSR, CIT, CITED4, CIZ1, CKAP5, CKMT2, CKMT2-AS1, CLASRP, CLCN3, CLCN6, CLDN5, CLDND1, CLEC16A, CLEC1A, CLEC4OP, CLIC1, CLIC4, CLINT1, CLIP2, CLK2, CLK3, CLN8, CLN8-AS1, CLNS1A, CLP1,
CLPB, CLPP, CLPSL1, CLPTM1, CLSTN1, CLTC, CLXN, CMC1, CMTM8, CMTR1, CMTR2, CNBD2, CNGA4, CNIH2, CNIH3, CNN2, CNNM4, CNOT2, CNOT8, CNOT9, CNPPD1, CNPY2, CNST, CNTD1, CNTN2,
CNTNAP2, CNTROB, COA1, COA3, COA7, COASY, COG3, COG5, COG7, COIL, COL16A1, COLEC11, COLGALT1, COMMD1, COMMD2, COMMD4, COMMD9, COMT, COP1, COPB1, COPB2, COPB2-DT, COPS4, COPS5, COPS7A,
COPS8, COPS8-DT, COQ10A, COQ10B, COQ8A, COQ9, CORO7, CORO7-PAM16, COX4I1, COX5A, COX5B, CPAMD8, CPAP, CPEB3, CPLANE2, CPNE1, CPNE5, CPOX, CPSF3, CPSF4, CPSF7, CPT2, CR2, CRBN, CREB1,
CREB3, CREBBP, CREBRF, CRELD1, CREM, CRISPLD2, CROCC, CROCCP2, CROCCP3, CROT, CRTC3-AS1, CRY2, CRYBG1, CRYZL1, CSAD, CSNK1A1, CSNK1D, CSPP1, CSRNP2, CTDNEP1, CTDSP2, CTNNA1, CTNNBIP1, CTNNBL1, CTNND1,
CTR9, CTSH, CTSL, CTSL3P, CTU1, CTXN1, CUL4B, CUL7, CUTA, CYB561D1, CYB561D2, CYB5R1, CYB5R4, CYB5R5, CYBRD1, CYC1, CYCS, CYFIP2, CYLD, CYP20A1, CYP2R1, CYP2S1, CYP39A1, CYP46A1, CYREN,
CYRIA, CYSTM1, CZIB, CZIB-DT, DAB1, DAB2, DACT1, DACT3, DACT3-AS1, DALRD3, DANCR, DAPK1, DAPK3, DARS1, DARS1-AS1, DAXX, DAZAP2, DBNL, DBP, DCAF13, DCAF15, DCAF16, DCAF17, DCAF6, DCAF7,
DCAF8, DCLRE1B, DCP1B, DCP2, DCPH1, DCTN1, DCTN5, DCTN6-DT, DCTPP1, DDAH2, DDB1, DDIT3, DDIT4, DDN-AS1, DDR1, DDX1, DDX19A, DDX19A-DT, DDX19B, DDX23, DDX41, DDX46, DDX5, DDX52, DDX54,
DDX55, DDX56, DDX59, DDX59-AS1, DDX6, DDX60L, DEAF1, DECR2, DEF6, DEGS1, DENND1B, DENND2C, DENND4A, DENND5A, DENR, DEPDC1, DEPDC1B, DERL1, DERL3, DESI2, DFFA, DGAT2, DGAT2-DT, DGCR2, DGCR6L,
DGCR8, DGKI, DGKQ, DHDDS, DHDH, DHH, DHPS, DHRS1, DHRS12, DHRS9, DHTKD1, DHX30, DHX34, DHX35, DHX40, DHX57, DHX8, DIABLO, DIAPH1, DIDO1, DIMT1, DIP2A, DIPK2A, DIS3, DISP2,
DISP3, DIXDC1, DKC1, DKKL1, DLAT, DLD, DLG2, DLG4, DLG5, DLGAP3, DLL1, DLX2, DLX2-DT, DMAP1, DMTF1, DMTF1-AS1, DMWD, DNA2, DNAAF1, DNAAF10, DNAAF11, DNAAF19, DNAAF3, DNAAF5, DNAAF8,
DNAH14, DNAH7, DNAI1, DNAI4, DNAJA1, DNAJB1, DNAJB12, DNAJB2, DNAJB6, DNAJC1, DNAJC10, DNAJC14, DNAJC17, DNAJC18, DNAJC19, DNAJC21, DNAJC25, DNAJC25-GNG10, DNAJC27, DNAJC27-AS1, DNAJC28, DNAJC5, DNAJC7, DNAJC9, DNAJC9-AS1,
DNAL1, DNASE1, DNM1, DNMT1, DNMT3A, DNMT3L, DNTTIP1, DOCK4, DOK4, DOP1A, DOP1B, DPF1, DPH3, DPH7, DPM1, DPM2, DPM3, DPP8, DPP9, DPY19L2P2, DPY19L3, DPY19L3-DT, DPY30, DR1, DRAP1,
DRAXIN, DRC4, DRC5, DRC9, DRG1, DRG2, DSE, DSG2, DSTYK, DTL, DTWD1, DTYMK, DUS2, DUS3L, DUS4L, DUSP1, DUSP12, DUSP18, DXO, DYDC1, DYDC2, DYNC1I2, DYNC1LI2-DT, DYNC2H1, DYNC2I1,
DYNC2I2, DYNC2LI1, DYNLL1, DYNLRB1, DYNLRB2, DYNLT2, DYNLT2B, DYRK1A, DYRK1B, DYRK3, DYSF, DZIP3, E2F3, E2F6, E2F8, E4F1, EAF1, EAF2, EARS2, ECD, ECE2, ECI1, ECI2, ECI2-DT, EDARADD,
EDC4, EDEM2, EEF1A1P23, EEF1E1, EEF1G, EEF2, EEF2K, EEF2KMT, EFCAB10, EFCAB12, EFCAB13, EFCAB14, EFEMP2, EFHB, EFHC1, EFL1, EFTUD2, EGFL8, EGFLAM, EHD1, EHMT1, EI24, EID1, EIF1, EIF1B,
EIF2A, EIF2B1, EIF2B2, EIF2B3, EIF2S2, EIF3D, EIF3G, EIF3H, EIF3I, EIF3M, EIF4A2, EIF4B, EIF4E1B, EIF4EBP1, EIF4EBP3, EIF4G2, EIF4G3, EIF5, EIF5B, ELAVL1, ELK4, ELMOD2, ELN, ELOC, ELOF1,
ELOVL1, ELP1, ELP2, ELP5, ELP6, EMC1, EMC1-AS1, EMC10, EMC3, EMC4, EMC8, EMD, EMILIN2, EML2, EML3, EML6, EMP3, EMSY, EMSY-DT, EN1, ENDOG, ENDOV, ENOPH1, ENOSF1, ENPP3,
ENSG00000064489, ENSG00000105793, ENSG00000120709, ENSG00000122872, ENSG00000123009, ENSG00000124593, ENSG00000137843, ENSG00000139323, ENSG00000141979, ENSG00000144785, ENSG00000158169, ENSG00000159216, ENSG00000159239, ENSG00000166848, ENSG00000171570, ENSG00000176510, ENSG00000178636, ENSG00000182057, ENSG00000182625, ENSG00000183929, ENSG00000184220, ENSG00000185168, ENSG00000186301, ENSG00000188002, ENSG00000188185,
ENSG00000188280, ENSG00000188365, ENSG00000196605, ENSG00000196826, ENSG00000196951, ENSG00000197912, ENSG00000197943, ENSG00000198948, ENSG00000200084, ENSG00000203804, ENSG00000204055, ENSG00000204060, ENSG00000205534, ENSG00000206145, ENSG00000213133, ENSG00000213160, ENSG00000214347, ENSG00000214369, ENSG00000214796, ENSG00000214815, ENSG00000215006, ENSG00000215154, ENSG00000215156, ENSG00000215158, ENSG00000215464,
ENSG00000215493, ENSG00000215790, ENSG00000215802, ENSG00000215878, ENSG00000217261, ENSG00000217801, ENSG00000220583, ENSG00000223349, ENSG00000223473, ENSG00000223478, ENSG00000223635, ENSG00000223653, ENSG00000223725, ENSG00000223745, ENSG00000223799, ENSG00000223897, ENSG00000224032, ENSG00000224080, ENSG00000224086, ENSG00000224172, ENSG00000224311, ENSG00000224441, ENSG00000224616, ENSG00000224751, ENSG00000224786,
ENSG00000224888, ENSG00000224897, ENSG00000224988, ENSG00000225138, ENSG00000225173, ENSG00000225446, ENSG00000225506, ENSG00000225741, ENSG00000225880, ENSG00000226074, ENSG00000226200, ENSG00000226239, ENSG00000226419, ENSG00000226435, ENSG00000226510, ENSG00000226659, ENSG00000226745, ENSG00000226803, ENSG00000226853, ENSG00000226944, ENSG00000226987, ENSG00000227398, ENSG00000227543, ENSG00000227766, ENSG00000227775,
ENSG00000227803, ENSG00000227959, ENSG00000228265, ENSG00000228274, ENSG00000228327, ENSG00000228404, ENSG00000228791, ENSG00000228801, ENSG00000228829, ENSG00000229388, ENSG00000229407, ENSG00000229435, ENSG00000229658, ENSG00000229766, ENSG00000230084, ENSG00000230091, ENSG00000230185, ENSG00000230204, ENSG00000230337, ENSG00000230409, ENSG00000230521, ENSG00000230530, ENSG00000230658, ENSG00000230866, ENSG00000230955,
ENSG00000231245, ENSG00000231304, ENSG00000231395, ENSG00000231585, ENSG00000231643, ENSG00000231808, ENSG00000231856, ENSG00000232065, ENSG00000232097, ENSG00000232098, ENSG00000232298, ENSG00000232793, ENSG00000233483, ENSG00000233529, ENSG00000233797, ENSG00000233806, ENSG00000233951, ENSG00000234350, ENSG00000234695, ENSG00000234927, ENSG00000235214, ENSG00000235663, ENSG00000235790, ENSG00000235944, ENSG00000236008,
ENSG00000236021, ENSG00000236380, ENSG00000236540, ENSG00000236617, ENSG00000236939, ENSG00000237021, ENSG00000237276, ENSG00000237525, ENSG00000237753, ENSG00000237980, ENSG00000238164, ENSG00000239569, ENSG00000239969, ENSG00000240790, ENSG00000241661, ENSG00000242073, ENSG00000242162, ENSG00000244036, ENSG00000244490, ENSG00000245059, ENSG00000245322, ENSG00000245552, ENSG00000245910, ENSG00000245958, ENSG00000246263,
ENSG00000247317, ENSG00000247324, ENSG00000248092, ENSG00000248101, ENSG00000248861, ENSG00000248925, ENSG00000249846, ENSG00000249898, ENSG00000250114, ENSG00000250417, ENSG00000250432, ENSG00000250519, ENSG00000250600, ENSG00000250666, ENSG00000250762, ENSG00000251131, ENSG00000251151, ENSG00000251161, ENSG00000251215, ENSG00000252211, ENSG00000253172, ENSG00000253218, ENSG00000253234, ENSG00000253320, ENSG00000253329,
ENSG00000253541, ENSG00000253603, ENSG00000253618, ENSG00000253653, ENSG00000253695, ENSG00000253917, ENSG00000254333, ENSG00000254483, ENSG00000254496, ENSG00000254610, ENSG00000254732, ENSG00000254762, ENSG00000254949, ENSG00000254973, ENSG00000255085, ENSG00000255121, ENSG00000255198, ENSG00000255234, ENSG00000255236, ENSG00000255507, ENSG00000255513, ENSG00000255606, ENSG00000255663, ENSG00000255734, ENSG00000255921,
ENSG00000255992, ENSG00000256073, ENSG00000256407, ENSG00000256464, ENSG00000256591, ENSG00000256861, ENSG00000256950, ENSG00000257155, ENSG00000257359, ENSG00000257433, ENSG00000257839, ENSG00000258285, ENSG00000258457, ENSG00000258665, ENSG00000258704, ENSG00000258881, ENSG00000259132, ENSG00000259164, ENSG00000259522, ENSG00000259657, ENSG00000259784, ENSG00000259788, ENSG00000259867, ENSG00000259943, ENSG00000259984,
ENSG00000260018, ENSG00000260219, ENSG00000260233, ENSG00000260274, ENSG00000260281, ENSG00000260729, ENSG00000260735, ENSG00000260742, ENSG00000260774, ENSG00000260803, ENSG00000260908, ENSG00000261067, ENSG00000261071, ENSG00000261147, ENSG00000261420, ENSG00000261431, ENSG00000261514, ENSG00000261717, ENSG00000261886, ENSG00000262587, ENSG00000262633, ENSG00000262660, ENSG00000263293, ENSG00000263884, ENSG00000263917,
ENSG00000264300, ENSG00000264845, ENSG00000265008, ENSG00000265179, ENSG00000265451, ENSG00000266575, ENSG00000266824, ENSG00000266933, ENSG00000266950, ENSG00000267001, ENSG00000267166, ENSG00000267261, ENSG00000267278, ENSG00000267334, ENSG00000267348, ENSG00000267477, ENSG00000267552, ENSG00000267737, ENSG00000267740, ENSG00000267751, ENSG00000268230, ENSG00000268614, ENSG00000268790, ENSG00000268858, ENSG00000268889,
ENSG00000269054, ENSG00000269095, ENSG00000269388, ENSG00000269859, ENSG00000270136, ENSG00000270177, ENSG00000270330, ENSG00000270344, ENSG00000270427, ENSG00000270494, ENSG00000270754, ENSG00000270761, ENSG00000270982, ENSG00000271099, ENSG00000271361, ENSG00000271380, ENSG00000271581, ENSG00000271711, ENSG00000271938, ENSG00000272086, ENSG00000272104, ENSG00000272162, ENSG00000272205, ENSG00000272269, ENSG00000272410,
ENSG00000272459, ENSG00000272556, ENSG00000272562, ENSG00000272645, ENSG00000272647, ENSG00000272741, ENSG00000272752, ENSG00000272772, ENSG00000272822, ENSG00000272896, ENSG00000272916, ENSG00000272931, ENSG00000272980, ENSG00000273025, ENSG00000273049, ENSG00000273106, ENSG00000273249, ENSG00000273291, ENSG00000273341, ENSG00000273432, ENSG00000274259, ENSG00000274647, ENSG00000274760, ENSG00000275645, ENSG00000275646,
ENSG00000276431, ENSG00000277269, ENSG00000277599, ENSG00000277830, ENSG00000277971, ENSG00000278013, ENSG00000278050, ENSG00000278667, ENSG00000278952, ENSG00000279044, ENSG00000279048, ENSG00000279066, ENSG00000279363, ENSG00000279407, ENSG00000279601, ENSG00000279609, ENSG00000279742, ENSG00000279753, ENSG00000279755, ENSG00000279879, ENSG00000279900, ENSG00000279901, ENSG00000279908, ENSG00000280129, ENSG00000280132,
ENSG00000280186, ENSG00000280303, ENSG00000280389, ENSG00000280440, ENSG00000280571, ENSG00000280987, ENSG00000281010, ENSG00000281348, ENSG00000281548, ENSG00000282278, ENSG00000282682, ENSG00000283251, ENSG00000283352, ENSG00000283396, ENSG00000283563, ENSG00000283590, ENTPD3-AS1, ENTPD7, ENTREP3, ENY2, EP300, EP400P1, EPB41, EPB41L5, EPC2,
EPDR1, EPHA1, EPHB4, EPHX1, EPN1, EPOR, EPS8L2, ERBB2, ERBB3, ERCC1, ERCC3, ERCC6, ERGIC3, ERI1, ERI2, ERI3, ERICH6-AS1, ERLIN2, ERMARD, ERN1, ERN2, ERO1B, ERP29, ERP44, ERVK3-1,
ESCO1, ESCO2, ESPN, ESRRA, ESS2, ESYT1, ESYT2, ETF1, ETFA, ETFDH, ETNK2, ETV3, EVA1C, EVL, EXD1, EXO1, EXOC1, EXOC2, EXOC3, EXOC3L1, EXOC6B, EXOC7, EXOC8, EXOG, EXOSC10,
EXOSC3, EXOSC5, EXOSC6, EXOSC7, F12, FAABTP, FAAP100, FAAP20, FABP3, FABP5P3, FADS1, FADS2, FAF1, FALEC, FAM117B, FAM120A, FAM120AOS, FAM120B, FAM131B, FAM131C, FAM133B, FAM135A, FAM149B1, FAM151B-DT, FAM174A-DT,
FAM187A, FAM193A, FAM193B, FAM216A, FAM219A, FAM221B, FAM222B, FAM227A, FAM227B, FAM228B, FAM229B, FAM234A, FAM66B, FAM76A, FAM86B1, FAM86C1P, FAM86C2P, FAM86EP, FAM86GP, FAM86HP, FAM86KP, FAM86MP, FAM89A, FAM8A1, FAM91A1,
FANCA, FANCD2, FANCE, FANCG, FANCI, FANCM, FAR2P3, FARS2, FARSA, FASTKD3, FASTKD4, FAU, FBF1, FBLN2, FBRS, FBXL13, FBXL14, FBXL18, FBXL19, FBXL2, FBXL20, FBXL5, FBXL8, FBXL9P, FBXO15,
FBXO22, FBXO24, FBXO27, FBXO28, FBXO31, FBXO45, FBXO46, FBXO5, FBXO6, FBXW2, FBXW9, FCGRT, FCHO1, FCRLB, FDPS, FDXR, FEN1, FER, FGF14-AS2, FGF14-IT1, FGF22, FGF5, FGFR4, FH, FHIP1B,
FHL1P1, FHOD1, FIBCD1, FICD, FIG4, FIGNL1, FIP1L1, FIS1, FIZ1, FJX1, FKBP15, FKBP2, FKBP3, FLJ33534, FLNC-AS1, FLVCR1, FLVCR1-DT, FLYWCH1, FLYWCH2, FMC1, FMC1-LUC7L2, FN3K, FN3KRP, FNBP1, FNBP4,
FNDC1, FNDC10, FNDC4, FO704657.1, FOSB, FOSL1, FOXA3, FOXD3-AS1, FOXJ1, FOXK2, FOXN2, FOXP4, FOXRED1, FPGT, FPGT-TNNI3K, FRG1, FRG1-DT, FRG1CP, FRMD1, FRS2, FRS3, FSIP1, FTCD, FTL, FTMT,
FTSJ3, FUBP3, FUCA1, FUCA2, FUZ, FXR2, FXYD7, FYCO1, FYTTD1, FZD1, FZD8, FZR1, G0S2, G3BP2, G6PC3, GABARAPL2, GABPA, GABRD, GAD1, GADD45A, GAL, GALK1, GALNT10, GALNT11, GALNT4,
GAN, GANAB, GAPDH, GARIN5A, GARNL3, GAS2L1P2, GAS5, GATAD2A, GATC, GBA1, GCC2, GCDH, GCFC2, GCM2, GCSH, GDE1, GDF15, GDF5, GDF9, GDPD1, GDPD5, GDPGP1, GEMIN5, GEMIN8, GET1,
GFER, GFOD2, GFUS, GGA3, GGCX, GGN, GHR, GHRHR, GID4, GID8, GINS4, GIPC1, GIPR, GIT2, GJC3, GK5, GLB1, GLB1L, GLG1, GLT8D1, GLTP, GLUD1P3, GLUL, GLYCTK, GMFG,
GMNN, GMPPB, GNAI2, GNAZ, GNB1L, GNE, GNL2, GNL3, GOLGA1, GOLGA2, GOLGA4, GOLGA5, GOLGA7, GOLM2, GOLPH3, GORASP1, GORASP2, GOSR2, GPAM, GPBP1L1, GPC2, GPD2, GPI, GPN2, GPN3,
GPR108, GPR155, GPR157, GPR160, GPR161, GPR3, GPR37, GPR37L1, GPR89P, GPRC5A, GPRIN2, GPSM2, GPSM3, GPT2, GPX4, GRB7, GRHL3, GRIN1, GRK4, GRM4, GRM8, GSAP, GSC2, GSDMD, GSE1,
GSPT1, GSR, GSS, GSTK1, GSTO3P, GSTP1, GSTZ1, GTF2E2, GTF2F1, GTF2H3, GTF2I, GTF2IP12, GTF2IRD1P1, GTF3C1, GTF3C2, GTF3C2-AS2, GTF3C5, GTF3C6, GTPBP2, GTPBP3, GTPBP4, GUCY1A2, GUK1, GUSB, GUSBP1,
GYS1, H1-4, H2AC10P, H2AC7, H2AZ1, H2BC10, H2BC11, H2BC12, H2BC17, H2BC21, H2BC26, H2BC6, H2BC7, H3-3A, H3-3B, H3C10, H3C12, H3C7, H3C8, HACE1, HACL1, HADHA, HADHB, HAGH, HAND2-AS1,
HAPLN2, HAT1, HAUS2, HAUS5, HAUS5-DT, HAUS8, HAX1, HBP1, HBS1L, HCFC1R1, HCG25, HCRTR1, HDAC11, HDAC11-AS1, HDAC6, HDAC7, HDGFL3, HDHD5, HEBP2, HECA, HEMK1, HEMK2, HERC1, HERC4, HERPUD1,
HERPUD2, HERPUD2-AS1, HEXA, HEXA-AS1, HEXD, HEXIM1, HGH1, HHATL, HHATL-AS1, HIBCH, HID1, HIGD1A, HILPDA, HILPDA-AS1, HINFP, HINT3, HIPK1, HIPK1-AS1, HIPK2, HIRA, HIRIP3, HIST1H3B, HLA-B, HLA-F, HLCS-AS1,
HM13, HMBS, HMG20B, HMGB1, HMGCR, HMGCS1, HMGN1, HMGN2, HMGN4, HMGXB3, HNF1A, HNRNPDL, HNRNPF, HNRNPH3, HNRNPLL, HNRNPM, HNRNPR, HNRNPU, HNRNPUL1, HNRNPUL2, HNRNPUL2-BSCL2, HOMEZ, HOOK2, HOXB9, HOXC-AS1,
HOXC10, HPCA, HPCAL1, HPCAL4, HPN, HPN-AS1, HS3ST2, HSBP1, HSD11B1-AS1, HSD11B1L, HSD17B14, HSD17B4, HSDL1, HSDL2, HSP90AA1, HSP90AB1, HSP90B1, HSPA14, HSPA1A, HSPA1B, HSPA1L, HSPA5-DT, HSPA7, HSPA8, HSPA9,
HSPB6, HSPBP1, HSPG2, HTD2, HTR5A, HTR6, HTRA2, HUS1, HYAL2, HYDIN, HYOU1, IARS1, IBA57, ICAM3, ICE1, ICE2, ICMT, ICMT-DT, ID1, ID2, ID2-AS1, ID3, IDH3A, IDUA, IER2,
IFFO2, IFI30, IFNAR1, IFNAR2, IFRD1, IFRD2, IFT122, IFT140, IFT172, IFT20, IFT22, IFT25, IFT38, IFT46, IFT52, IFT56, IFT57, IGF2R, IGFLR1, IGHMBP2, IGLV1-36, IGLV1-47, IGLV2-23, IGLV2-28, IGLVV-66
